GO term: interleukin-1, type II receptor binding
Species: Homo sapiens
Database: Gene Ontology annotations
Description: Binding to a Type II interleukin-1 receptor.
Identifier: GO:0005151
Parent terms: is a interleukin-1 receptor binding
Aspect: molecular function
Evidence codes: IPI physical interaction; TAS traceable author statement

Genes annotated directly (2):
- ERAP1 (endoplasmic reticulum aminopeptidase 1): enables, TAS PMID:15691326
- IL1RN (interleukin 1 receptor antagonist): enables, IPI with IL1R2 PMID:1830582
